# RNA polymerase transcription factor SL1 complex

Organism: Homo sapiens
Source: Harmonizome dataset COMPARTMENTS Text-mining Protein Localization Evidence Scores 2025
Set type: cellular component
Association: protein-cellular component associations from automated text-mining of biomedical literature
Measurement: association by text-mining

A RNA polymerase I-specific transcription factor complex that contains the TATA-box-binding protein (TBP) and at least three TBP-associated factors including proteins known in mammals as TAFI110, TAFI63 and TAFI48. (Gene Ontology, GO_0005668)

Genes (237):
RRN3, POLI, TAF1A, UBTF, TAF1C, TAF1B, TTF1, POLR1E, TBP, TAF1D, BDP1, POLR1A, POLR1F, GTF3C1, PCNX2, BAZ2A, RPL11, FBL, DNAJC5, GTF2B, NPM1, POLR1G, KAT2B, HSF2, SIRT7,
RPL5, RRP9, AK8, TP53, GNL3, MDM2, URB2, MAPK9, RPS6, UTP4, NOL11, NOL6, UTP14A, BOP1, WDR12, CTDP1, H1-0, RPL38, MTOR, ERCC3, TCOF1, GTF3A, DDX56, MYC, POLR1B,
RPS24, ZBTB41, TRIM28, MAX, RRS1, RIOK1, RPS6KB1, RPS14, DKC1, RRP7A, TAS2R3, CDK1, TAF1, CACFD1, RPL14, RPL15, CHD4, TAF9, RPS6KB2, CDK2, WRN, RB1, UTP14C, TM2D1, SIRT2,
ZNF407, SMARCA5, PDCD2L, RPS19, BABAM2, ZFP82, KDM2A, PCNX1, LRRC34, H4C7, CDC14A, GTF3C4, RASL11A, PES1, CDKN2A, H1-4, H4C15, RAD9B, EBNA1BP2, TAPT1, RPL34, TCEA2, H3C13, H3-7, H3-5,
H3-4, TCEA3, H3C7, H3-3B, ATM, RPS6KA1, DIP2B, ERCC2, NMD3, SIRT1, TAF12, RBIS, BYSL, PDCD11, ERCC6, TCEA1, TAS2R1, CDK4, TRRAP, TSR3, RPS17, KAT2A, RPS6KA2, EEF2K, OARD1,
WDR75, MAF1, PGAM2, RPS2, SMARCA1, SIRT6, MYCN, NOM1, CDK7, HDAC1, RPS8, ESF1, HOXA10, TAF13, KAT6A, GNL3L, CDK9, UTP15, EIF4B, TYMS, UTP20, MRPL39, RPS6KA3, UTP25, RPS23,
TOP1, HYPK, NADSYN1, PTEN, KRR1, ANG, EFL1, WDR3, MTMR4, ANAPC13, RPS26, EP300, JUN, NOL9, STK11, SUV39H1, RPL26, E2F1, RPS10, DDX27, EIF4A1, KAT5, RPS3, SMARCA4, RSL1D1,
DDX47, TAF11, PTK6, NOP10, NUDT16, EHMT2, HBP1, POLR1D, NOP53, POLR3K, GNL1, POLR2M, WDR43, CLSTN1, PIK3CB, SSRP1, RPS20, RPL10A, PIK3CG, DDX18, POLR2K, FASN, RRP8, DDX52, NOP14,
PIK3CA, PWP2, MYDGF, AKT1, HEATR1, PARP1, TSR2, RPL4, CCND1, BMS1, EIF4G1, RSL24D1, YEATS2, PNO1, DDTL, BRCA1, RPL41, TRMU, RUNX2, MYOD1, CEBPD, TAF8, RPF2, RPH3AL, NIFK,
RPS18, MYO9A, MACROD1, FOXO1, NUCKS1, PPAN-P2RY11, ZBTB10, SLC35B2, ANAPC1, BRDT, DNAH8, CAPN3

Link: http://amigo.geneontology.org/amigo/term/GO:0005668
